X-Linked Hydrocephalus, with Congenital Idiopathic Intestinal Pseudoobstruction
Homo sapiens, Rat Genome Database disease ontology annotations

Identifier: DOID:9005824
Synonyms: X-linked hydrocephalus with stenosis of the aqueduct of Sylvius
Parent terms: is a X-linked congenital hydrocephalus; is a intestinal pseudo-obstruction
Evidence codes: IAGP association of genotype and phenotype

Genes annotated directly (1):
- L1CAM (L1 cell adhesion molecule): IAGP from ClinVar; IAGP from ClinVar PMID:10797421; IAGP from ClinVar PMID:11772994; 2 more
